FYB1 (Homo sapiens): relations recorded in curated interaction databases

FYB1 interacts with ABL1 (IntAct) [PMID 17474147]; ARHGEF2 (IntAct) [PMID 19798671]; BCAR1 (HPRD) [PMID 16020549]; BCL10 (BioGRID) [PMID 20164171]; CARD11 (BioGRID) [PMID 20164171]; CBL (BioGRID/HPRD) [PMID 16503409]; CBLB (HPRD) [PMID 16503409]; CKAP5 (IntAct) [PMID 19798671]; CRK (IntAct) [PMID 22074159]; CRKL (IntAct) [PMID 22074159]; DOCK2 (IntAct) [PMID 19798671]; ENAH (HPRD) [PMID 10747096]; EVL (IntAct) [PMID 10747096, 19798671]; FASLG (IntAct/BioGRID) [PMID 19807924]; FER (IntAct) [PMID 22074159]; FYN (IntAct/BioGRID/HPRD) [PMID 7504057, 9207119, 9748251, 10229084, 10409671, 10497204 and 2 more]; GRAP2 (IntAct) [PMID 22074159]; GRB2 (IntAct) [PMID 19380743]; H2BC21 (IntAct/BioGRID) [PMID 30021884]; LCP2 (IntAct/DIP/BioGRID/HPRD) [PMID 9115214, 9207119, 10497204, 10570256, 10671560, 10747096 and 4 more]; MAP3K7 (BioGRID) [PMID 20164171]; NCK1 (IntAct/HPRD) [PMID 10747096, 17474147, 22074159]; NCK2 (IntAct/BioGRID) [PMID 22074159, 25814554]; NRAS (BioGRID) [PMID 30639242]; PIK3R1 (IntAct) [PMID 22074159].
FYB1 interacts with PLCG1 (IntAct) [PMID 22074159]; PRKCQ (BioGRID) [PMID 20164171]; PRSS21 (HPRD) [PMID 10747096]; PYGB (BioGRID) [PMID 33961781]; RASA1 (IntAct) [PMID 22074159]; SELENOH (IntAct) [PMID 19798671]; SH2D1A (IntAct/HPRD) [PMID 12458214, 15096483]; SKAP1 (IntAct/BioGRID/HPRD) [PMID 9671755, 9748251, 16461356, 19798671, 29127148]; SKAP2 (BioGRID/HPRD) [PMID 9671755, 9755858, 29568343, 33961781]; SRC (HPRD) [PMID 16020549]; UBE2I (BioGRID) [PMID 29127148]; VASP (BioGRID/HPRD) [PMID 10747096]; WAS (BioGRID/HPRD) [PMID 10747096]; YTHDC1 (BioGRID) [PMID 34048709].
FYB1 is in a complex with BCL10 (CORUM) [PMID 17478723]; CARD11 (CORUM) [PMID 17478723]; MALT1 (CORUM) [PMID 17478723].